heat shock protein binding (GO:0031072)
Mus musculus, miEAA, GO Annotations indirect mature

microRNAs (143):
mmu-miR-105, mmu-miR-10a-5p, mmu-miR-10b-5p, mmu-miR-1187, mmu-miR-1192, mmu-miR-1198-5p, mmu-miR-1199-5p, mmu-miR-124-3p, mmu-miR-125b-5p, mmu-miR-1264-3p, mmu-miR-126a-5p, mmu-miR-128-3p, mmu-miR-129-1-3p, mmu-miR-129-2-3p, mmu-miR-129-5p, mmu-miR-132-3p, mmu-miR-134-5p, mmu-miR-136-5p, mmu-miR-142a-3p, mmu-miR-146a-3p, mmu-miR-146a-5p, mmu-miR-146b-5p, mmu-miR-149-5p, mmu-miR-150-5p, mmu-miR-153-3p,
mmu-miR-17-5p, mmu-miR-181b-5p, mmu-miR-184-3p, mmu-miR-188-3p, mmu-miR-1896, mmu-miR-1897-5p, mmu-miR-190a-5p, mmu-miR-1943-5p, mmu-miR-19b-3p, mmu-miR-1a-3p, mmu-miR-1b-5p, mmu-miR-207, mmu-miR-212-3p, mmu-miR-223-3p, mmu-miR-23a-3p, mmu-miR-24-3p, mmu-miR-26a-5p, mmu-miR-27a-3p, mmu-miR-28b, mmu-miR-28c, mmu-miR-291a-3p, mmu-miR-291a-5p, mmu-miR-291b-5p, mmu-miR-294-3p, mmu-miR-295-3p,
mmu-miR-296-3p, mmu-miR-297a-5p, mmu-miR-297b-3p, mmu-miR-29a-3p, mmu-miR-29b-3p, mmu-miR-301b-3p, mmu-miR-302a-3p, mmu-miR-302b-3p, mmu-miR-302d-3p, mmu-miR-3057-3p, mmu-miR-3057-5p, mmu-miR-3064-5p, mmu-miR-3065-5p, mmu-miR-3069-3p, mmu-miR-3074-1-3p, mmu-miR-3085-3p, mmu-miR-3093-3p, mmu-miR-3095-3p, mmu-miR-3097-3p, mmu-miR-30e-5p, mmu-miR-3105-3p, mmu-miR-3110-5p, mmu-miR-329-3p, mmu-miR-335-3p, mmu-miR-339-5p,
mmu-miR-340-5p, mmu-miR-342-3p, mmu-miR-343, mmu-miR-344d-3p, mmu-miR-344e-3p, mmu-miR-3473c, mmu-miR-3473d, mmu-miR-361-5p, mmu-miR-362-3p, mmu-miR-362-5p, mmu-miR-377-3p, mmu-miR-410-3p, mmu-miR-425-5p, mmu-miR-450b-5p, mmu-miR-465a-5p, mmu-miR-465b-5p, mmu-miR-465c-5p, mmu-miR-466a-3p, mmu-miR-466a-5p, mmu-miR-466b-3p, mmu-miR-466c-3p, mmu-miR-466d-3p, mmu-miR-466d-5p, mmu-miR-466e-3p, mmu-miR-466e-5p,
mmu-miR-466f-3p, mmu-miR-466g, mmu-miR-466i-3p, mmu-miR-466i-5p, mmu-miR-466k, mmu-miR-466l-3p, mmu-miR-466l-5p, mmu-miR-466m-3p, mmu-miR-466n-3p, mmu-miR-466n-5p, mmu-miR-466o-3p, mmu-miR-466p-3p, mmu-miR-466p-5p, mmu-miR-467a-5p, mmu-miR-467f, mmu-miR-467g, mmu-miR-494-3p, mmu-miR-495-3p, mmu-miR-509-5p, mmu-miR-5098, mmu-miR-511-3p, mmu-miR-5113, mmu-miR-5125, mmu-miR-5127, mmu-miR-5130,
mmu-miR-5135, mmu-miR-541-5p, mmu-miR-544-5p, mmu-miR-664-3p, mmu-miR-669f-3p, mmu-miR-669h-3p, mmu-miR-669k-3p, mmu-miR-669m-3p, mmu-miR-674-5p, mmu-miR-706, mmu-miR-709, mmu-miR-717, mmu-miR-760-5p, mmu-miR-7b-5p, mmu-miR-873a-5p, mmu-miR-875-5p, mmu-miR-883a-5p, mmu-miR-9-5p
